Compound: CGP 60474
Species: Homo sapiens
Database: DSigDB
Evidence: PubChem bioassay activity

Targets (28):
- ASAP1 (ArfGAP with SH3 domain, ankyrin repeat and PH domain 1)
- ATAD5 (ATPase family AAA domain containing 5): Potency 0.5802 uM
- CDK5 (cyclin dependent kinase 5): AC50_uM 0.377 uM
- CDK5R1 (cyclin dependent kinase 5 regulatory subunit 1): AC50_uM 0.377 uM
- CFTR (CF transmembrane conductance regulator)
- GSK3B (glycogen synthase kinase 3 beta): EC50_uM 0.2125 uM
- HTT (huntingtin): Potency 0.7079 uM
- IL1B (interleukin 1 beta)
- MDM2 (MDM2 proto-oncogene)
- MDM4 (MDM4 regulator of p53)
- MRGPRX1 (MAS related GPR family member X1)
- NCOA1 (nuclear receptor coactivator 1)
- NCOA2 (nuclear receptor coactivator 2)
- NCOA3 (nuclear receptor coactivator 3)
- NOD1 (nucleotide binding oligomerization domain containing 1)
- NOD2 (nucleotide binding oligomerization domain containing 2)
- NR2E3 (nuclear receptor subfamily 2 group E member 3)
- NR2F2 (nuclear receptor subfamily 2 group F member 2)
- NR5A1 (nuclear receptor subfamily 5 group A member 1)
- NR5A2 (nuclear receptor subfamily 5 group A member 2)
- PAX8 (paired box 8)
- PRNP (prion protein (Kanno blood group))
- SMAD3 (SMAD family member 3): Potency 0.058 uM; Potency 0.1836 uM; Potency 0.2818 uM
- STK33 (serine/threonine kinase 33): EC50_uM 5.22 uM
- TAAR1 (trace amine associated receptor 1)
- TDP1 (tyrosyl-DNA phosphodiesterase 1): Potency 0.1458 uM; Potency 0.1636 uM
- TNF (tumor necrosis factor)
- XBP1 (X-box binding protein 1): Absolute IC50 (XBP1) 0.16 uM
